Transcription factor: ZNF799 (zinc finger protein 799)
Species: Homo sapiens
Database: ChEA3 tissue library, pancreas
Content: genes co-expressed with the factor in samples of this tissue

Co-expressed genes (300):
ZNF461, PRDM5, ZNF91, TTC23L, RP5-1021I20.4, RP4-814D15.1, ADH5P3, VDAC2P1, ZNF568, NPM1P27, CTC-250P20.1, SLC9C1, HNRNPA1P7, RP11-430C7.2, AL356289.1, RP11-203L2.3, BTBD10P2, SLC10A1, POM121L14P, UBE2CP1, SAMD7, PTTG1P1, BNIP3P25, ZNF728, SF3A3P1,
RP11-225N10.3, YBX1P3, CCDC172, RNASE8, TRDMT1, SLC2A3P4, RP11-959F10.5, ZNF721, FCF1P5, CTB-88F18.2, FKBP4P6, RPS4XP18, SPATA2P1, NPM1P32, MTND2P32, ATP5PBP1, RPL21P129, RP11-81H14.3, RP11-536C10.12, RP11-214J9.1, AC013429.4, RP5-837M10.1, ZFRP1, SLC25A6P3, RP11-88E18.1,
MTND1P32, NIFKP2, CTD-2015H6.2, GPATCH11P1, RP11-420A21.1, RPL23AP50, RP1-319M7.2, CTD-3018O17.6, POU4F2, RP3-472M2.2, RP11-47G4.1, RP11-341D18.6, RP11-73M18.11, PDLIM1P1, GRAMD4P7, ZNF735, KLHL28, RP11-953B20.2, RPL21P75, ST13P16, AC010412.1, AC022405.1, PIGPP2, RP11-317B3.2, KRT8P28,
CTB-50E14.5, RP11-1082L8.1, RP11-58H15.3, CNOT7P2, PIGPP3, METTL15P3, RP11-569A2.2, PRELID3BP10, RP11-101E19.8, ELK2BP, ZNF736P5Y, GAPDHP76, RP11-32B5.2, RP11-791G16.4, ACTG1P18, RPL23AP78, RP11-10F11.2, RP11-361A23.2, RP11-57B24.2, RP11-204C16.4, RP11-162I7.2, BEND3P2, SPHAR, RP11-665C16.1, RPL21P136,
OR10AE1P, SLC25A15P2, CHCHD3P3, RP11-175B9.3, RP11-182N22.7, RP5-1053E7.3, CTD-2119L1.1, ZNF725P, RPS26P3, ZNF736P6Y, RP11-58A17.2, NPM1P10, RPL21P71, RP11-293D9.2, RP11-760D2.4, RPL21P109, RP1-102G20.4, RPL21P47, CTD-2272G21.2, FAM8A3P, ADH5P2, VPS26AP1, ZNF638, CLIC1P1, ZNF679,
ST13P10, RP3-355L5.3, CTB-1I21.2, ENPP7P12, SPATA31G1, FAM220BP, RPL23AP18, RP11-539G18.1, RP11-372K20.1, SMARCE1P2, RP4-607J2.1, ST13P21, KLHL2P1, IL2, MAGOH2P, RPL7P25, ZNF708, RGPD4, HNRNPA1P66, RP11-557F20.2, CTAGE14P, RPL23AP52, H2BP1, AC027612.1, ZNF141,
RP1-101G11.2, ADAM7, CTD-2116N17.1, RP11-813P10.2, HNRNPA1P57, ST13P15, RP11-444J21.2, THUMPD1, CTD-2122P11.1, BCAS2P2, PALM2AKAP2, TRMO, LARP1P1, RP1-281H8.3, TMED11P, MTCYBP14, RP11-9D8.1, RP11-56H16.1, RP11-11C20.1, HIGD1AP14, RP5-933K21.2, RPL21P103, GDI2P1, AC002519.6, RP11-365D23.4,
ZNF479, ZNF43, IPO7P1, RP11-274J15.2, RPL21P110, CYCSP23, RAP1AP, AC007325.1, RP4-792G4.3, RPS27AP2, ZNF678, RPL21P106, ADH5P4, HDAC1P2, RP13-346H10.2, XXBAC-B562F10.12, HCRTR1, GPR137C, AC094019.4, MAPK6P2, HSPD1P8, CTAGE15, C1GALT1C1L, RP11-136C24.1, RPL21P66,
RP11-629O4.1, THAP12P9, CTD-2571L23.9, ICE1, TPT1P14, RP11-254A17.1, PHF2P2, ATP5F1CP1, RPL23AP73, RP3-522P13.1, RPL21P43, ZNF430, RPL21P33, RP11-19G24.1, RPL7P58, RPS6P22, BTBD10P1, RP11-454P7.1, CDC42P5, WDR17, RPL7P45, RPL21P107, RP11-73B8.1, RP11-112N19.1, RP11-641A6.5,
RP11-325E14.2, RP11-760D2.13, PDXDC2P, YWHAZP7, LRTM3, ST13P13, RP3-399J4.1, TLK1P1, RPS7P15, VPS33B, GLULP4, AC006445.7, EEF1A1P29, RPL23AP31, HERC2P10, RP3-509I19.1, RBMXP1, RPL21P134, GGTLC2, RP11-177C12.4, RAP1BP3, RP11-557J10.3, RGPD8, EFCAB10, RP11-69M1.3,
SINHCAFP2, OTULIN, KRASP1, CDC42P2, MSTN, RP11-30L15.4, SYNJ2BP-COX16, RP11-129H15.4, RP11-490K7.1, RPL21P65, RP11-423F24.3, ADGRE4P, HNRNPCP10, ACSM6, TOMM20P1, C6orf163, RPL23AP38, ATP1B1P1, SINHCAFP1, RPL7P16, CTD-2313J17.3, HNRNPA1P35, RP11-340I6.6, HNRNPA1P24, ZYG11B,
PCDHGC5, AC002069.6, USH2A, RP4-604A21.1, RPL7P51, RPL23AP95, EEF1A1P5, FTH1P20, RP11-10G15.4, RPL7P50, AC091492.2, RP11-136C24.3, NFYAP1, PABPC1P2, HNRNPA1P69, C10orf105, CROCCP5, RPL21P42, RPL29P22, THAP10, TFAMP1, RP11-536C10.1, KRT8P25, BMS1P17, HNRNPCL1
